Organism: Danio rerio
Source: Alliance of Genome Resources disease annotations
Evidence codes: IEA electronic annotation

Associated genes (2):
- ungb (uracil DNA glycosylase b): implicated via orthology, IEA based on UNG (Hsa)
- unga (uracil DNA glycosylase a): implicated via orthology, IEA based on UNG (Hsa)

Disease: immunodeficiency with hyper IgM type 5
A hyper IgM syndrome that is characterized by normal or increased serum IgM concentrations associated with low or absent serum IgG, IgA, and IgE concentrations, indicating a defect in the class-switch recombination (CSR) process that has material basis in homozygous or compound heterozygous mutation in the UNG gene on chromosome 12q23-q24.1.
Identifier: DOID:0060759
Synonyms: HIGM5; HIGM5 syndrome; hyper IgM immunodeficiency syndrome type 5; hyper-IgM syndrome 5; hyper-IgM syndrome due to UNG deficiency; hyper-IgM syndrome due to uracil N-glycosylase
Parent terms: is a autosomal recessive disease; is a hyper IgM syndrome; is a Hypergammaglobulinemia
